Organism: Homo sapiens
Source: Harmonizome dataset TISSUES Text-mining Tissue Protein Expression Evidence Scores
Set type: tissue
Association: protein-tissue associations from automated text-mining of biomedical literature
Measurement: association by text-mining

Genes (343):
SKAP2, TARS1, PPAN, MGAM, LSM4, GUSB, PPP1R17, AGPS, ALG11, EFS, CBS, MYB, WDR53, MTHFD1L, INF2, UGDH, RDH11, MLST8, COL18A1, WFDC13, IRF6, MANBA, HLA-DRA, GLUL, RPS19,
MTSS1, POC1A, COMT, GCM2, UBAC1, ASNS, NACAD, MS4A2, PCK2, CUTC, PCK1, POLR2A, SLC71A2, ARF4, RBBP9, CAT, GLUD2, C1orf174, SIX1, POLE, HPGDS, TYR, CASK, UXS1, PAOX,
MATK, USP9X, SOD2, NHS, RHOC, ADH5, THUMPD1, TRPC4AP, SLC26A2, HGS, KIR2DL3, HOPX, ZNF174, PI3, HIVEP2, GLUD1, TAP1, DUSP11, TNPO2, ALB, KIR2DL1, TEF, PAX7, PPME1, PEG10,
SLC35B4, XYLB, CRYZ, MDH1, IGSF9, NPEPPS, APOE, DBH, SLC5A4, OPN1LW, SMOX, OPN1MW2, SHMT2, OPN1MW, CRYGD, GLE1, CINP, GFER, UGP2, ZNF318, CWC15, SPX, SIX2, CLMP, ASPG,
GCDH, PRRC2A, PCBP4, NME1-NME2, PPCS, COPB1, HAS1, KLK15, BAZ2A, RPS3A, APLF, DNAH8, SIX6, PNLIP, UGGT1, CS, CASD1, PRAMEF20, MN1, LARS1, TMEM131, PFN2, GSTM1, GML, KIF22,
IFI44L, SHMT1, GOLPH3, RETNLB, MIPEP, LOX, NETO2, PRAMEF12, TUB, NME2, OXSM, MYLIP, SIX5, GSDMA, ETFA, BDH2, PRKAR1A, TAS1R2, FES, GALM, CCT2, KAT6A, CCT5, PTP4A3, ITGA2,
EEF1A1P6, ZBTB25, ATAD3C, SLC35E2B, PAF1, MUSTN1, PRKACB, SIX4, EXOC7, ASB2, SMR3B, LINC00207, OPA3, MAN2A1, CDH4, HHAT, SND1, SAMHD1, RNASE3, ACOT7, CCL24, MYCL, BBX, CDKN2A, BCO1,
PLS1, GSTA3, GSTA4, GSTA2, DNAJC22, IDI1, GSTA1, RNASE1, AGK, PCP4, HBD, F2, MAT1A, ACSL1, FBXO7, RABAC1, LGALS4, MNT, PLAC8, DECR1, TCERG1, EEF1A1, MIB2, PNMA2, PHC2,
CSN1S1, CEP104, ZFYVE1, TP53, RPS16, GLRX2, MTCH2, LAP3, CTSC, XPNPEP1, NLRX1, SMCP, HSPA4, DAND5, MMD, ORM2, GOT1L1, ANGPTL7, MPIG6B, FEZF1, TMEM11, NPHS1, SIX3, MDH2, MAFF,
INTU, BCHE, COLQ, CLNS1A, GSTP1, ZFR, CCDC34, F13B, STAB2, HK1, RECQL4, WDHD1, CHL1, PANX3, EFNA5, PLCH2, SERPINB3, AHR, SRPX2, SERPINA4, CALM3, MAN2C1, CALM2, SPAG1, CALM1,
CMAS, PHF1, DFFA, ATN1, GBA1, TREH, XPC, MBNL1, UTY, CAD, WDFY2, ZNF347, HBB, APCS, PRDX6, RGMB, TMEM51, CYP1A1, ALDH18A1, TOP1, NASP, KLHL27, LMNA, EPGN, GYPA,
YJU2B, XPR1, ARHGEF1, NOBOX, CLCN2, FUCA1, TP63, SLC35A2, HADHA, CNGB1, RB1, NRAS, THEM4, BCR, LGALS13, PFAS, DKKL1, CFAP74, PANX2, TXN, GAPDH, NALF2, RBM10, HRAS, UAP1,
CDIPT, ZHX2, LBR, DPP9, OR10K1, MNX1, ACLY, IL6, ATG4C, ILF3, MBD1, GLDC, ACP3, GLG1, PFN4, KCNK6, NUTM1, ABAT, GPX5, GPX4, IDH2, FCN3, ALLC, DHRS2, RAB2A,
HEXA, MID2, GPX1, HMOX1, ACSS3, SNRNP40, SHF, CYP4B1, ACHE, EXO1, ERBB2, TFAM, AMT, GALE, XDH, FEZF2, MGAT4C, ATP12A

Set: xylem
A complex tissue in the vascular system of higher plants that consists of vessels, tracheids, or both usually together with wood fibers and parenchyma cells, functions chiefly in conduction of water and dissolved minerals but also in support and food storage, and typically constitutes the woody element. (BRENDA Tissue and Enzyme Source Ontology, BTO_0001468)
